Relations of Homo sapiens PSMA2 in curated interaction databases, through Pathway Commons

PSMA2 interacts with ABCE1 (BioGRID) [PMID 25659154]; ADRM1 (BioGRID/HPRD) [PMID 16990800, 19193609, 26344197, 27114451, 35831314]; AGR2 (BioGRID) [PMID 30575818]; AKIRIN1 (BioGRID) [PMID 33961781]; AKIRIN2 (BioGRID) [PMID 33961781, 34711951]; AMBRA1 (BioGRID) [PMID 25499913]; AMFR (IntAct/BioGRID) [PMID 22119785]; AMT (BioGRID) [PMID 26344197]; AR (BioGRID) [PMID 32814769]; ASB11 (BioGRID) [PMID 24337577]; ATG5 (IntAct) [PMID 17353931]; AURKA (BioGRID) [PMID 32989298]; BAG3 (BioGRID) [PMID 23824909]; BAP1 (BioGRID) [PMID 35446349]; BCAR3 (IntAct) [PMID 17353931]; BRD4 (BioGRID) [PMID 32416067]; CACUL1 (BioGRID) [PMID 35271311]; CAND1 (BioGRID) [PMID 19193609]; CCDC6 (BioGRID) [PMID 35831314]; CCNA1 (BioGRID) [PMID 25859049]; CCT3 (BioGRID) [PMID 19193609]; CCT7 (BioGRID) [PMID 19193609]; CDC5L (BioGRID) [PMID 15660529]; CFTR (IntAct/BioGRID) [PMID 26618866]; CLEC16A (BioGRID) [PMID 36538041].
PSMA2 interacts with CLIC4 (BioGRID) [PMID 26344197]; CRBN (BioGRID) [PMID 23026050]; CUL1 (IntAct/BioGRID) [PMID 16759355, 19193609, 21145461]; CUL4A (BioGRID) [PMID 32235678]; CXCR2 (IntAct) [PMID 21876773]; DAG1 (IntAct) [PMID 30914516]; DCLRE1B (HPRD) [PMID 16990800]; DCTN2 (BioGRID) [PMID 26344197]; DDI1 (BioGRID) [PMID 27114451]; DDI2 (BioGRID) [PMID 19193609, 27114451]; DDRGK1 (BioGRID) [PMID 32807901]; DESI1 (BioGRID) [PMID 29666234]; DHRS9 (HPRD) [PMID 16990800]; DHX15 (BioGRID) [PMID 35831314]; DUSP4 (BioGRID) [PMID 28675297]; DYNC1I2 (BioGRID) [PMID 26344197]; ECPAS (BioGRID) [PMID 19193609, 35271311]; EEF1A1 (BioGRID) [PMID 19193609]; EIF1B (IntAct) [PMID 17353931]; ELOC (HPRD) [PMID 16990800]; ELP1 (BioGRID) [PMID 26344197]; ELP6 (BioGRID) [PMID 26344197]; ESR2 (BioGRID) [PMID 29509190]; EXOSC2 (BioGRID) [PMID 26344197]; EXOSC5 (BioGRID) [PMID 26344197].
PSMA2 interacts with EXOSC6 (BioGRID) [PMID 26344197]; EXOSC9 (BioGRID) [PMID 26344197]; FBXO7 (BioGRID) [PMID 27497298, 27503909, 33961781]; FBXW4 (BioGRID) [PMID 23658844]; FBXW7 (BioGRID) [PMID 19193609, 29346117]; FKBP8 (BioGRID) [PMID 17573772]; FN1 (IntAct/BioGRID) [PMID 19738201]; FZR1 (BioGRID) [PMID 33306668]; GET3 (BioGRID) [PMID 26344197]; GOLGA4 (BioGRID) [PMID 35831314]; HADH (BioGRID) [PMID 26344197]; HEATR1 (BioGRID) [PMID 26344197]; HEXIM1 (BioGRID) [PMID 29845934]; HLA-C (IntAct) [PMID 17353931]; HMGB1 (BioGRID) [PMID 32203420]; HNF4A (BIND) [PMID 14988562]; HOMER3 (BioGRID) [PMID 21988832]; HSP90AB1 (BioGRID) [PMID 19193609]; HSPA5 (BioGRID) [PMID 19193609]; HSPA8 (BioGRID) [PMID 19193609]; HUS1 (IntAct/BioGRID) [PMID 17353931]; HUWE1 (BioGRID) [PMID 25147182]; IKBKE (IntAct) [PMID 17353931]; INSIG2 (BioGRID) [PMID 19815544]; IQCB1 (IntAct/BioGRID) [PMID 21565611].
PSMA2 interacts with IQGAP1 (BioGRID) [PMID 35831314]; ISG15 (BioGRID) [PMID 34599178]; JUN (IntAct) [PMID 25609649]; KIF5B (BioGRID) [PMID 22863883]; KLF15 (IntAct/BioGRID) [PMID 35140242]; KLF16 (IntAct/BioGRID) [PMID 35140242]; KLF5 (IntAct/BioGRID) [PMID 35140242]; KLF8 (IntAct/BioGRID) [PMID 35140242]; LARP7 (BioGRID) [PMID 29845934]; LRRK2 (IntAct) [PMID 31046837]; MAP1B (BioGRID) [PMID 35777956]; MAPK6 (BioGRID) [PMID 26972000]; MAPT (IntAct) [PMID 26269332, 35063084]; MBL2 (BioGRID) [PMID 33961781]; MED23 (IntAct/BioGRID) [PMID 25281560]; MED4 (IntAct/BioGRID) [PMID 25281560]; MEPCE (BioGRID) [PMID 29845934]; MFN2 (BioGRID) [PMID 32877691]; MOB3C (BioGRID) [PMID 37536630]; MPG (IntAct) [PMID 17353931]; MSH6 (HPRD) [PMID 16990800]; MYC (IntAct/BioGRID) [PMID 17314511, 29467282]; NAP1L1 (HPRD) [PMID 16990800]; NEDD8 (BioGRID) [PMID 16503656]; NEK4 (IntAct/BioGRID) [PMID 25798074].
PSMA2 interacts with NFKBIA (BioGRID) [PMID 16098527]; NINL (BioGRID) [PMID 26485645]; NME2 (IntAct/BioGRID) [PMID 17353931]; NOS2 (BioGRID) [PMID 23438482]; NTRK1 (BioGRID) [PMID 25921289]; NUP35 (BioGRID) [PMID 32344865]; OBSL1 (BioGRID) [PMID 31343991]; PAAF1 (BioGRID) [PMID 19193609, 35831314]; PAK2 (IntAct) [PMID 17353931]; PAK4 (IntAct) [PMID 29100370]; PCBP3 (BioGRID) [PMID 33961781]; PCK1 (BioGRID) [PMID 21726808]; PELO (HPRD) [PMID 16990800]; PEX5 (BioGRID) [PMID 28724525]; PLEKHA4 (BioGRID) [PMID 31091453]; PLK1 (BioGRID) [PMID 11205743]; PNMA2 (BioGRID) [PMID 26344197]; POMP (BioGRID/HPRD) [PMID 10973495, 17189198, 17948026, 33961781]; PPP4R3A (BioGRID) [PMID 22863883]; PPP6C (BioGRID) [PMID 27684187]; PRIM1 (BioGRID) [PMID 35831314]; PRKN (BioGRID) [PMID 23503661]; PRMT1 (BioGRID) [PMID 34619150]; PRPF19 (BioGRID) [PMID 15660529]; PSEN1 (IntAct/BioGRID) [PMID 25959826].
PSMA2 interacts with PSMA1 (IntAct/DIP/BioGRID/HPRD) [PMID 7811265, 10983987, 12376572, 14733938, 15225636, 15887188 and 17 more]; PSMA3 (IntAct/DIP/BioGRID/HPRD) [PMID 7811265, 9311996, 12376572, 14733938, 15225636, 15887188 and 13 more]; PSMA4 (IntAct/DIP/BioGRID) [PMID 9311996, 12376572, 14733938, 15225636, 15887188, 17948026 and 13 more]; PSMA5 (IntAct/DIP/BioGRID/HPRD) [PMID 7811265, 12376572, 15225636, 15887188, 16990800, 17948026 and 11 more]; PSMA6 (IntAct/DIP/BioGRID/HPRD) [PMID 7811265, 10983987, 12376572, 14733938, 15225636, 15887188 and 15 more]; PSMA7 (IntAct/DIP/BioGRID/HPRD) [PMID 7811265, 12376572, 15225636, 15887188, 16990800, 17948026 and 11 more]; PSMA8 (BioGRID) [PMID 22939629, 26344197, 33961781]; PSMB1 (IntAct/DIP/BioGRID/HPRD) [PMID 7811265, 12376572, 15887188, 16990800, 19193609, 22863883 and 10 more]; PSMB10 (IntAct/BioGRID/HPRD) [PMID 15887188, 17948026, 19193609, 20937868, 33961781]; PSMB2 (IntAct/DIP/BioGRID/HPRD) [PMID 7811265, 12376572, 15887188, 17948026, 19193609, 22863883 and 10 more]; PSMB3 (IntAct/DIP/BioGRID/HPRD) [PMID 7811265, 12376572, 15887188, 17948026, 19193609, 22863883 and 10 more]; PSMB4 (IntAct/DIP/BioGRID/HPRD) [PMID 7811265, 12376572, 15660529, 15887188, 17948026, 19193609 and 12 more]; PSMB5 (IntAct/DIP/BioGRID/HPRD) [PMID 7811265, 12376572, 14733938, 15887188, 19193609, 20980621 and 11 more]; PSMB6 (IntAct/DIP/BioGRID/HPRD) [PMID 7811265, 12376572, 15887188, 17948026, 19193609, 22863883 and 9 more]; PSMB7 (IntAct/DIP/BioGRID/HPRD) [PMID 7811265, 12376572, 15887188, 16990800, 19193609, 22863883 and 11 more]; PSMB8 (IntAct/BioGRID/HPRD) [PMID 7811265, 15887188, 19193609, 20937868, 22863883, 22939629 and 4 more]; PSMB9 (IntAct/BioGRID/HPRD) [PMID 7811265, 15887188, 19193609, 20937868, 26186194, 28514442 and 2 more]; PSMC1 (IntAct/BioGRID/HPRD) [PMID 15837734, 16990800, 19193609, 23212908, 24121268, 26344197 and 5 more]; PSMC2 (IntAct/BioGRID/HPRD) [PMID 16990800, 19193609, 22939629, 23212908, 26344197, 27342858 and 4 more]; PSMC3 (IntAct/BioGRID/HPRD) [PMID 16990800, 19193609, 22939629, 26344197, 27342858, 29636472 and 4 more]; PSMC4 (IntAct/BioGRID/HPRD) [PMID 16990800, 19193609, 22939629, 23212908, 26344197, 27342858 and 4 more]; PSMC5 (IntAct/BioGRID/HPRD) [PMID 16990800, 19193609, 23212908, 26344197, 27342858, 28292943 and 4 more]; PSMC6 (IntAct/BioGRID/HPRD) [PMID 16990800, 19193609, 23212908, 26344197, 27342858, 29636472 and 4 more]; PSMD1 (IntAct/BioGRID) [PMID 19193609, 22939629, 26344197, 29636472, 30479383, 33961781 and 2 more]; PSMD10 (BioGRID) [PMID 35831314].
PSMA2 interacts with PSMD11 (IntAct/BioGRID/HPRD) [PMID 16990800, 19193609, 22939629, 24121268, 29636472, 30479383 and 3 more]; PSMD12 (IntAct/BioGRID/HPRD) [PMID 16990800, 19193609, 22939629, 26344197, 29636472, 30479383 and 3 more]; PSMD13 (IntAct/BioGRID/HPRD) [PMID 16990800, 19193609, 22939629, 26344197, 29636472, 30479383 and 2 more]; PSMD14 (IntAct/BioGRID) [PMID 17323924, 19193609, 24121268, 26344197, 27428775, 28821611 and 4 more]; PSMD2 (IntAct/BioGRID/HPRD) [PMID 16990800, 19193609, 22939629, 26344197, 29636472, 30479383 and 3 more]; PSMD3 (IntAct/BioGRID) [PMID 19193609, 22939629, 26344197, 29636472, 30479383, 33961781 and 2 more]; PSMD4 (IntAct/BioGRID/HPRD) [PMID 16990800, 19193609, 22939629, 24121268, 26344197, 27114451 and 4 more]; PSMD5 (BioGRID) [PMID 22939629, 26344197, 35831314]; PSMD6 (IntAct/BioGRID/HPRD) [PMID 16990800, 17353931, 19193609, 22939629, 26344197, 29636472 and 3 more]; PSMD7 (IntAct/BioGRID) [PMID 19193609, 22939629, 26344197, 29636472, 30479383, 35271311 and 1 more]; PSMD8 (IntAct/BioGRID) [PMID 19193609, 22939629, 26344197, 29636472, 30479383, 35831314]; PSMD9 (BioGRID) [PMID 35831314]; PSME1 (BioGRID) [PMID 19193609, 31114588, 33961781, 35271311, 35831314]; PSME2 (BioGRID) [PMID 19193609, 22939629, 33961781, 35271311, 35831314]; PSME3 (BioGRID) [PMID 26344197, 35271311, 35831314]; PSME4 (BioGRID) [PMID 19193609, 22863883, 33961781, 35271311]; PSMF1 (BioGRID) [PMID 19193609, 33961781, 35271311]; PSMG1 (BioGRID) [PMID 17189198, 19193609, 33961781, 35271311]; PSMG2 (BioGRID) [PMID 19193609, 26344197, 33961781, 35271311]; PSMG3 (BioGRID) [PMID 17189198, 19193609, 33961781, 35271311]; PSMG4 (BioGRID) [PMID 33961781, 35271311]; PTPN2 (BioGRID) [PMID 28675297]; RAD23A (BioGRID/HPRD) [PMID 16990800, 19013454]; RAD23B (BioGRID/HPRD) [PMID 16990800, 19193609, 27114451]; RANBP10 (IntAct/BioGRID) [PMID 27173435].
PSMA2 interacts with RB1CC1 (BioGRID) [PMID 34226595]; RBM39 (BioGRID) [PMID 28302793]; RBX1 (BioGRID) [PMID 19193609]; RCL1 (HPRD) [PMID 16990800]; RECQL4 (BioGRID) [PMID 29229926]; RITA1 (BioGRID) [PMID 35701858]; RNF4 (BioGRID) [PMID 29180619]; SEM1 (IntAct/BioGRID) [PMID 18775730, 30479383, 35271311]; SERF2 (HPRD) [PMID 16990800]; SERPINH1 (BioGRID) [PMID 22939629]; SKP1 (IntAct/BioGRID) [PMID 19193609, 27705803]; SLC16A11 (IntAct) [PMID 28666119]; SLX1A (IntAct/BioGRID) [PMID 19596235]; SLX1B (IntAct/BioGRID) [PMID 19596235]; SNRPA1 (BioGRID) [PMID 22939629]; SOD1 (IntAct/BioGRID) [PMID 29128334]; SYVN1 (IntAct/BioGRID) [PMID 22119785]; TENT5C (BioGRID) [PMID 32963011]; TERF1 (BioGRID) [PMID 20811636]; TNIK (IntAct) [PMID 17353931]; TOP2A (BioGRID) [PMID 35271311]; TPM3 (BioGRID) [PMID 26344197]; TRAF6 (IntAct) [PMID 17353931]; TRIM14 (BioGRID) [PMID 29053956]; TRIM67 (BioGRID) [PMID 36215168].
PSMA2 interacts with TXNIP (BioGRID) [PMID 29378950]; U2AF2 (BioGRID) [PMID 26344197]; UBA2 (BioGRID) [PMID 26344197]; UBB (IntAct/BioGRID) [PMID 19193609, 30479383]; UBC (BioGRID) [PMID 16196087]; UBE2M (BioGRID) [PMID 28581483]; UBE3A (BioGRID/HPRD) [PMID 10983987, 22645313, 29426014, 30257870, 35831314]; UBE3C (BioGRID) [PMID 19193609]; UBQLN1 (BioGRID/HPRD) [PMID 10983987, 27114451]; UBQLN2 (BioGRID/HPRD) [PMID 10983987, 12972570, 27114451]; UCHL5 (IntAct/BioGRID) [PMID 18922472, 19193609, 19490896, 26344197, 34761751, 35271311]; USP14 (BioGRID) [PMID 19193609, 30425250, 31901637]; USP43 (IntAct/BioGRID) [PMID 26496610]; USP7 (BioGRID) [PMID 19193609]; VCL (BIND) [PMID 15163412]; VCP (BioGRID) [PMID 19193609, 22939629, 35831314]; VHL (IntAct) [PMID 17353931]; VIM (BioGRID) [PMID 22939629]; VIRMA (BioGRID) [PMID 29507755]; WDR11 (BioGRID) [PMID 26344197]; YAP1 (BioGRID) [PMID 27684187]; YBX1 (BioGRID) [PMID 22939629]; ZC3H4 (BioGRID) [PMID 22939629]; ZNF197 (HPRD) [PMID 7811265, 12376572, 15225636, 15887188, 17948026]; ZNF24 (BioGRID) [PMID 22939629].
PSMA2 interacts with ZRANB1 (BioGRID) [PMID 35944360].
PSMA2 is in a complex with ADRM1 (IntAct) [PMID 14681455, 19489727, 29636472]; PSMA1 (IntAct/CORUM) [PMID 7811265, 10983987, 11676531, 11812135, 14681455, 19489727 and 1 more]; PSMA3 (IntAct/CORUM) [PMID 7811265, 11676531, 11812135, 14681455, 19489727, 29636472]; PSMA4 (IntAct/CORUM) [PMID 7811265, 11676531, 11812135, 14681455, 19489727, 29636472]; PSMA5 (IntAct/CORUM) [PMID 7811265, 11676531, 11812135, 14681455, 19489727, 29636472]; PSMA6 (IntAct/CORUM) [PMID 7811265, 10983987, 11676531, 11812135, 14681455, 19489727 and 1 more]; PSMA7 (IntAct/CORUM) [PMID 7811265, 11676531, 11812135, 14681455, 19489727, 29636472]; PSMB1 (IntAct/CORUM) [PMID 7811265, 11676531, 11812135, 14681455, 19489727, 29636472]; PSMB2 (IntAct/CORUM) [PMID 7811265, 11676531, 11812135, 14681455, 19489727, 29636472]; PSMB3 (IntAct/CORUM) [PMID 7811265, 11676531, 11812135, 14681455, 19489727, 29636472]; PSMB4 (IntAct/CORUM) [PMID 7811265, 11676531, 11812135, 14681455, 19489727, 29636472]; PSMB5 (IntAct/CORUM) [PMID 7811265, 11676531, 11812135, 14681455, 19489727, 29636472]; PSMB6 (IntAct/CORUM) [PMID 7811265, 11676531, 11812135, 14681455, 19489727, 29636472]; PSMB7 (IntAct/CORUM) [PMID 7811265, 11676531, 11812135, 14681455, 19489727, 29636472]; PSMC1 (IntAct/CORUM) [PMID 11676531, 11812135, 14681455, 19489727, 29636472]; PSMC2 (IntAct/CORUM) [PMID 11676531, 11812135, 14681455, 19489727, 29636472]; PSMC3 (IntAct/CORUM) [PMID 11676531, 11812135, 14681455, 19489727, 29636472]; PSMC4 (IntAct/CORUM) [PMID 11676531, 11812135, 14681455, 19489727, 29636472]; PSMC5 (IntAct/CORUM) [PMID 11676531, 11812135, 14681455, 19489727, 29636472]; PSMC6 (IntAct/CORUM) [PMID 11676531, 11812135, 14681455, 19489727, 29636472]; PSMD1 (IntAct/CORUM) [PMID 11676531, 14681455, 19489727, 29636472]; PSMD10 (CORUM) [PMID 11676531]; PSMD11 (IntAct/CORUM) [PMID 11676531, 14681455, 19489727, 29636472]; PSMD12 (IntAct/CORUM) [PMID 11676531, 14681455, 19489727, 29636472]; PSMD13 (IntAct/CORUM) [PMID 11676531, 11812135, 14681455, 19489727, 29636472].
PSMA2 is in a complex with PSMD14 (IntAct/CORUM) [PMID 11676531, 14681455, 19489727, 29636472]; PSMD2 (IntAct/CORUM) [PMID 11676531, 14681455, 19489727, 29636472]; PSMD3 (IntAct/CORUM) [PMID 11676531, 14681455, 19489727, 29636472]; PSMD4 (IntAct/CORUM) [PMID 11676531, 11812135, 14681455, 19489727, 29636472]; PSMD5 (CORUM) [PMID 11676531]; PSMD6 (IntAct/CORUM) [PMID 11676531, 14681455, 19489727, 29636472]; PSMD7 (IntAct/CORUM) [PMID 11676531, 14681455, 19489727, 29636472]; PSMD8 (IntAct/CORUM) [PMID 11676531, 14681455, 19489727, 29636472]; PSMD9 (CORUM) [PMID 11676531]; PSME1 (CORUM) [PMID 11676531]; PSME2 (CORUM) [PMID 11676531]; PSME3 (CORUM) [PMID 7811265]; SEM1 (IntAct) [PMID 14681455, 19489727, 29636472]; UBE3A (CORUM) [PMID 10983987]; UBQLN1 (CORUM) [PMID 10983987]; UBQLN2 (CORUM) [PMID 10983987].